PD233941
Homo sapiens, Probes & Drugs

Targets (4):
- CYP1A2 (cytochrome P450 family 1 subfamily A member 2): biochemical pActivity 5.65
- CYP2C19 (cytochrome P450 family 2 subfamily C member 19): biochemical pActivity 5.5
- MAPT (microtubule associated protein tau): biochemical pActivity 4.65
- SMN1 (survival of motor neuron 1, telomeric): biochemical pActivity 4.85
